Transcription factor: NR1D2 (nuclear receptor subfamily 1 group D member 2)
Species: Homo sapiens
Database: ChEA3 tissue library, other lower GI
Content: genes co-expressed with the factor in samples of this tissue

Co-expressed genes (300):
WDR26, FBXO11, TNKS2, ZNF25, IGIP, ZBTB33, FHIP2A, ATAD1, PPP3CB, TIGD7, MARCHF5, TRAPPC6B, DDX3X, BMI1, CHIC1, SIRT1, FAM13B, MAP3K2, PLEKHA8, NFAT5, RB1, PRKAR1A, BNIP2, CCNJ, ADAM10,
CEP120, YTHDC2, ZFP28, BTBD1, FEM1C, PPP3R1, CNOT6, RNF38, SLC35A5, DPP8, ZNF41, AFF4, CRYZP1, LYSMD3, SS18, ZBTB26, AKAP11, ZC3H7A, TENT2, MBTD1, PPP2R5E, MFN1, PTPN12, ZBTB1, PRKD3,
PDCD6IP, MYSM1, UBE2D3, MAP3K7, TBC1D15, RNF139, ZXDB, GABPA, DDX6, TAS2R20, SNX14, MAP4K3, TMX3, FBXL3, C2CD5, SOCS4, ZDHHC17, ZMYND11, ZNF655, PAN3, KLHL9, RASA1, PPP1CB, MSL2, CD46,
MARCHF7, FMR1, TMEM106B, GNPDA2, MAPK8, NFYA, SOS1, RBAK, ZBTB11, RCOR3, CBFB, BPNT2, TRAPPC13, UBA3, UBA5, PURB, JMY, SLC36A4, UHMK1, PCMTD1, TBCEL, FAM8A1, DCUN1D4, MANEA, EIF2AK2,
PPP4R3B, ZBTB6, MTX3, VAMP7, NUFIP2, TMED8, OXR1, MAP4K5, LTN1, CALM2P2, PRDM10, QKI, TLK1, TRPC1, MTFR1, ZNF449, ADAM17, MINDY3, CGGBP1, OSBPL11, ZHX1, ZNF107, ATF2, RPRD1A, KCTD9,
CPNE3, TASOR, VAMP4, STRN, FKTN, PRMT3, IPO8, UBQLN1, ZNF770, PUM2, GTF2A1, ETV3, CHUK, USPL1, FBXO30, PRKCI, TRMT1L, SLC25A46, USO1, MOSPD2, SYNCRIP, RBBP9, FBXO3, FRS2, HAUS6,
SLC25A36, PTAR1, LATS1, ZNF654, ZNF12, ZMPSTE24, ZKSCAN8, TRIM33, STXBP3, POLI, DCAF17, INTS2, MTMR6, RANBP6, CAPN7, ZNF146, TWF1, NEDD1, SCYL2, POT1, CDC50A, ZNF75D, SLAIN2, ZBTB21, TP53INP1,
TOP2B, KATNAL1, BRAF, ANKRD13C, PAPOLA, WWP1, MOB1B, GLYAT, ZNF354C, DPY19L2P1, ZNF182, TRIM23, SMC6, RP11-474D14.2, SGPP1, RBM27, SLC30A9, ZNF17, RNF146, OTUD4, NMD3, RP11-192M23.1, IKZF5, CBR4, ZNF510,
IPO7, TAS2R14, HCFC2, ZNF33A, RAB5A, SMARCA5, RP11-219A15.1, TBK1, PPP4R1L, SMARCAD1, RRM2B, RNF11, PAIP1, EFCAB7, WDR35, WDR47, LEMD3, ABHD13, OSBPL8, OGA, UBA6, RBM18, CTC-493P15.2, RMP64, DDHD2,
PJA2, RAB12, CLK4, GOPC, UBXN7, SLC30A6, SCFD1, CAMSAP2, MICU2, STAM2, MFAP3, CERT1, CACNA2D1, RNF138, GUF1, FAR1, AC069282.6, ABCA11P, ELMOD2, UBL3, CLOCK, PDE6C, PTPN11, EPC2, ZBTB41,
CARNMT1, TBC1D23, CATSPERE, PPM1A, EFR3A, TTC14, VPS54, DIS3, GOLT1B, ZFAND5, POGLUT1, DESI2, SMAD4, DIMT1, LANCL1, BCLAF1, LIG4, ERGIC2, RP11-526D8.11, TTC13, ZNF181, DDX17, ITCH, DCUN1D1, ZNF441,
ITM2B, PABIR1, TMEM123, ERO1B, YOD1, HS2ST1, PIGK, SLC19A2, KLHL7, WDR44, USP45, ATP11C, BROX, EXOC8, TADA1, LARP4, RCHY1, GTF2H2C_2, TMEM263, CUL3, PPP2R2A, YES1, DMTF1, PHF10, MIER1
